Organism: Mus musculus
Source: PathWhiz, Enrichment Map gene sets
Note: members projected from human orthologs

Genes (21):
- Ghr (growth hormone receptor)
- Grb2 (growth factor receptor bound protein 2)
- Hras (Hras proto-oncogene, GTPase)
- Ins2 (insulin II)
- Insr (insulin receptor)
- Irs1 (insulin receptor substrate 1)
- Jak2 (Janus kinase 2)
- Map2k1 (mitogen-activated protein kinase kinase 1)
- Mapk1 (mitogen-activated protein kinase 1)
- Mapk3 (mitogen-activated protein kinase 3)
- Plcg1 (phospholipase C, gamma 1)
- Prkca (protein kinase C, alpha)
- Ptpn6 (protein tyrosine phosphatase, non-receptor type 6)
- Raf1 (Raf1 proto-oncogene, serine/threonine kinase)
- Rps6ka1 (ribosomal protein S6 kinase A1)
- Shc1 (src homology 2 domain-containing transforming protein C1)
- Slc2a4 (solute carrier family 2 (facilitated glucose transporter), member 4)
- Socs1 (suppressor of cytokine signaling 1)
- Sos1 (SOS Ras/Rac guanine nucleotide exchange factor 1)
- Stat5a (signal transducer and activator of transcription 5A)
- Stat5b (signal transducer and activator of transcription 5B)

Pathway: Growth Hormone Signaling Pathway
Identifier: PW064811
